Organism: Mus musculus
Source: Mouse Genome Informatics, Mammalian Phenotype annotations of single-gene genotypes

Genes whose perturbation gives this phenotype (4):
- Cdkn2c (cyclin dependent kinase inhibitor 2C): Cdkn2c<tm1Bbd>/Cdkn2c<tm1Bbd> PMID:11287627
- Fgf9 (fibroblast growth factor 9): Fgf9<tm1Dor>/Fgf9<tm1Dor> PMID:11290325
- Hsd17b3 (hydroxysteroid (17-beta) dehydrogenase 3): Hsd17b3<tm1.2Mpo>/Hsd17b3<tm1.2Mpo> PMID:32190925
- Lhb (luteinizing hormone beta): Lhb<tm1Kmr>/Lhb<tm1Kmr> PMID:17350160

Further genes annotated to more specific terms (8):
- Ar (androgen receptor)
- Arx (aristaless related homeobox)
- Gata4 (GATA binding protein 4)
- Hhat (hedgehog acyltransferase)
- Lhcgr (luteinizing hormone/choriogonadotropin receptor)
- Nr0b1 (nuclear receptor subfamily 0, group B, member 1)
- Prl3c1 (prolactin family 3, subfamily c, member 1)
- Sirt1 (sirtuin 1)

Phenotype: abnormal Leydig cell differentiation
atypical formation of or inability to produce the interstitial cells that are found adjacent to the seminiferous tubules in the testicle and produce testosterone in the presence of luteinizing hormone; in most mammals, normal Leydig cell (LC) development comprises two sequential but overlapping cell lineages known as the fetal and adult type LC populations, which display distinct functional characteristics reflected by different morphology, hormonal regulation, and steroidogenic output
Identifier: MP:0013602
Synonyms: abnormal LC differentiation
Parent terms: is a abnormal Leydig cell morphology
Child terms with annotated genes: abnormal fetal Leydig cell differentiation (4); abnormal adult Leydig cell differentiation (4)
